Organism: Gallus gallus
Source: Gene Ontology annotations
Aspect: biological process
Evidence codes: IBA biological aspect of ancestor; IEA electronic annotation; ISS sequence or structural similarity

Genes annotated directly (4):
- TTC21B (tetratricopeptide repeat domain 21B): involved in, IBA; IEA
- BBS4 (Bardet-Biedl syndrome 4): involved in, IBA; IEA
- FAM149B1 (family with sequence similarity 149 member B1): involved in, IBA; IEA
- RAB11A (RAB11A, member RAS oncogene family): involved in, IEA; ISS

Genes annotated directly: involved in, IBA (5):
- A0A8V0ZUG4
- IFT122 (intraflagellar transport 122)
- IFT20 (intraflagellar transport 20)
- TUB (tubby bipartite transcription factor)
- TULP1 (tubby like protein 1)

Genes annotated directly: involved in, IEA (9):
IFT140, ATP6V1D, A0A8V1ABB1, CEP78, RAB11FIP3, GAS8, ASAP1, MICALL1, WDR35

Further genes annotated to more specific terms (21):
ANKRD52, ARL13A, ARL13B, BLOC1S6, CC2D2A, CFAP58, EXOC4, EXOC7, GGA1, INVS, IQCE, LRRC6, MAPK15, NPHP4, PCARE, RABEP1, RPGR, SPATA7, TCTN1, TCTN2, TRIP11

GO term: protein localization to cilium
A process in which a protein is transported to, or maintained in, a location within a cilium.
Identifier: GO:0061512
Parent terms: is a protein localization to organelle
Child terms with annotated genes: protein localization to non-motile cilium (8); protein localization to motile cilium (3); protein localization to ciliary membrane (9); protein localization to ciliary inversin compartment (2); protein localization to ciliary transition zone (6)
